Organism: Mus musculus
Source: Enrichr library MGI Mammalian Phenotype 2017
Set type: genes associated with a phenotype

Genes (45):
Acvr2b, Agtr2, Amer1, Axin1, Ctnnbip1, Dact1, Dync2h1, Emx2, Etv4, Eya1, Fgfrl1, Fmn1, Fras1, Frem1, Frem2, Gdf11, Gdnf, Gfra1, Glce, Grem1, Grip1, Hs2st1, Ilk, Itga8, Kif26b,
Lama5, Lamc1, Lcmt1, Lhx1, Lrp4, Nfia, Npnt, Parva, Pax2, Pcsk5, Pds5a, Plxnd1, Rere, Ret, Rspo2, Sall1, Sc5d, Six1, Slit3, Tgfb2

Gene list: MP:0000520 absent kidney
